Drugs and their targets in the Therapeutic Target Database (DSigDB)
Organism: Homo sapiens

CHEMBL575856: inhibitor of NR1H3
CHEMBL575857: inhibitor of NR1H3
Guttiferone I: inhibitor of NR1H3
CHEMBL574107: inhibitor of NR1H3
4,12,17-dehydroxyriccardin C: inhibitor of NR1H3
PP2P: inhibitor of NR1H3
CHEMBL397849: inhibitor of NR1H3
CHEMBL572484: inhibitor of NR1H3, NR1H2
4-dehydroxyriccardin C: inhibitor of NR1H3, NR1H2
17-dehydroxyriccardin C: inhibitor of NR1H3, NR1H2
4,17-dehydroxyriccardin C: inhibitor of NR1H3, NR1H2
GW3965: inhibitor of NR1H3, NR1H2
CHEMBL493241: inhibitor of NR1H3, NR1H2
AGN-PC-04X1TC: inhibitor of NR1H3, NR1H2
12,17-dehydroxyriccardin C: inhibitor of NR1H3, NR1H2
Riccardin C: inhibitor of NR1H3, NR1H2
12-dehydroxyriccardin C: inhibitor of NR1H3, NR1H2
CHEMBL11516: inhibitor of NR1H3, NR1H2
Guggulsterones E: inhibitor of NR1H4
Apomine: agonist of NR1H4
Lithocholate: antagonist of NR1H4
GW 4064: ligand of NR1H4; inhibitor of NR1H4
CHEMBL251695: inhibitor of NR1H4
chenodeoxycholic acid: agonist of NR1H4
Fexaramine: inhibitor of NR1H4
Guggulsterones Z: antagonist of NR1H4; drug s of NR1H4
PREGNENOLONE CARBONITRILE: ligand of NR1I2
SR 12813: inhibitor of NR1I2
Androstenol: inhibitor of NR1I3
tcpobop: agonist of NR1I3
meclizine: modulator of NR1I3; drug s of NR1I3
fluorometholone: drug s of NR3C1
amcinonide: agonist of NR3C1; drug s of NR3C1
CHEMBL292721: inhibitor of NR3C1
CHEMBL63422: inhibitor of NR3C1
OXDEX: inhibitor of NR3C1
di-O-methylendiandrin A: inhibitor of NR3C1
2,2,2-TRIFLUORO-1-(4-FLUOROPHENYL)-1-(1-(4-FLUOROPHENYL)-1H-INDAZOL-5-YL)ETHANOL (DIASTEREOMERIC MIX): inhibitor of NR3C1
flunisolide: agonist of NR3C1; drug s of NR3C1
Loteprednol etabonate: drug s of NR3C1
